central nervous system primitive neuroectodermal neoplasm
Homo sapiens, Harmonizome dataset DISEASES Text-mining Gene-Disease Association Evidence Scores

Set type: disease
Association: gene-disease associations from automated text-mining of biomedical literature
Measurement: association by text-mining

Genes (58):
CENPV CD99 SYP NES LIN28B ENO2 MAP2 GFAP DICER1 OLIG2 RAF1 MYCN SMARCB1 MAP1B PPP1R12A VIM IL17C IFNG GLS ENO1 SCP2 IL2 OSCAR MAP4 MYOG
MATN3 GLS2 FKBP1A DNMT3B INA MMP10 NCAM1 CTSA SSTR2 B3GAT1 MX1 FGD1 HLA-B CCL4 NGF RBFOX3 MAPT KRT18 PIDD1 SAG NOTCH1 CA2 NT5E PTPRC PYGB
CALB2 PYGL PYGM CALM3 CALM2 CALM1 GUSB AFP
